Organism: Homo sapiens
Source: GenCC gene-disease validity submissions

Genes (1):
- AP3B1 (adaptor related protein complex 3 subunit beta 1): definitive (autosomal recessive, ClinGen) PMID:9931340 PMID:10024875; strong (autosomal recessive, Labcorp Genetics (formerly Invitae)) PMID:9931340 PMID:11807095; definitive (autosomal recessive, G2P) PMID:10024875 PMID:28585318; strong (autosomal recessive, PanelApp Australia) PMID:10024875 PMID:11809908; 1 more

Disease: Hermansky-Pudlak syndrome 2
Identifier: MONDO:0011997
